Disease: choreaacanthocytosis
Species: Rattus norvegicus
Database: Alliance of Genome Resources disease annotations
Description: A neuroacanthocytosis characterized by progressive neurodegeneration and red cell acanthocytosis, with onset in the third to fifth decade of life and has material basis in homozygous or compound heterozygous mutation in the VPS13A gene, which encodes chorein, on chromosome 9q21.
Identifier: DOID:0050766
Synonyms: CHAC; chorea acanthocytosis; chorea acanthocytosis syndrome; choreo-acanthocytosis; choreoacanthocytosis; Levine-Critchley syndrome
Parent terms: is a autosomal recessive disease; is a neuroacanthocytosis
Evidence codes: IEA electronic annotation

Associated genes (2):
- Vps13a (vacuolar protein sorting 13 homolog A): implicated via orthology, IEA based on VPS13 (Sce), VPS13A (Hsa), Vps13 (Dme), Vps13a (Mmu)
- Vps13c (vacuolar protein sorting 13 homolog C): implicated via orthology, IEA based on VPS13 (Sce), Vps13 (Dme)
